GO term: developmental growth
Species: Caenorhabditis elegans
Database: Gene Ontology annotations
Description: The increase in size or mass of an entire organism, a part of an organism or a cell, where the increase in size or mass has the specific outcome of the progression of the organism over time from one condition to another.
Identifier: GO:0048589
Parent terms: is a growth; part of developmental process
Child terms with annotated genes: multicellular organism growth (17); developmental cell growth (35); developmental growth involved in morphogenesis (26)
Aspect: biological process
Evidence codes: IEA electronic annotation; IMP mutant phenotype

Genes annotated directly (7):
- cdh-1 (Cadherin domain-containing protein): involved in, IEA
- ddx-23 (putative ATP-dependent RNA helicase DDX23): involved in, IMP PMID:18729217
- glp-1 (glp-1/Notch intracellular domain): involved in, IEA
- manf-1 (Mesencephalic astrocyte-derived neurotrophic factor homolog): involved in, IMP PMID:30147641
- mog-4 (putative pre-mRNA-splicing factor ATP-dependent RNA helicase mog-4): involved in, IMP PMID:18729217
- mog-5 (putative pre-mRNA-splicing factor ATP-dependent RNA helicase mog-5): involved in, IMP PMID:18729217
- uaf-1 (Splicing factor U2AF 65 kDa subunit): involved in, IMP PMID:18729217

Further genes annotated to more specific terms (51):
- haf-9 (ABC-type antigen peptide transporter)
- trpp-3 (Trafficking protein particle complex subunit 3 homolog)
- enu-3.6 (ENhancer of Uncoordination)
- hil-1 (Histone H1.X)
- dgn-1 (Dystroglycan 1)
- enu-3.2 (ENhancer of Uncoordination)
- syg-2 (Nephrin;Synaptogenesis protein syg-2)
- sec-61.G (Protein transport protein Sec61 subunit gamma)
- gex-3 (Membrane-associated protein gex-3)
- dmd-3 (Doublesex- and mab-3-related transcription factor dmd-3)
- dlk-1 (Mitogen-activated protein kinase kinase kinase dlk-1)
- pink-1 (Serine/threonine-protein kinase pink-1, mitochondrial)
- fat-3 (Delta(6)-fatty-acid desaturase fat-3;Fatty acid desaturase domain-containing protein)
- rac-2 (Ras-related protein rac-2)
- dyf-7 (Protein dyf-7)
- enu-3.3 (ENhancer of Uncoordination)
- kal-1 (WAP-type 'four-disulfide core)
- sel-11 (E3 ubiquitin-protein ligase hrd-1)
- mboa-7 (Membrane-bound acylglycerophosphatidylinositol O-acyltransferase mboa-7)
- cutc-1 (Copper homeostasis protein cutC homolog)
- unc-51 (Serine/threonine-protein kinase unc-51)
- alfa-1 (ALS/FTD Associated gene homolog)
- mig-2 (Ras-related C3 botulinum toxin substrate 1;Signal recognition particle protein)
- T07F12.4 (Protein kinase domain-containing protein)
- C49H3.3 (UPF0642 protein YBL028C)
- Y105C5A.24 (Protein kinase domain-containing protein)
- gon-14 (HAT C-terminal dimerization domain-containing protein)
- oma-1 (CCCH-type zinc finger protein oma-1)
- gsa-1 (Guanine nucleotide-binding protein G(s) subunit alpha)
- enu-3.5 (ENhancer of Uncoordination)
- acy-4 (adenylate cyclase)
- ift-74 (Intraflagellar transport protein 74 homolog)
- enu-3.1 (ENhancer of Uncoordination)
- hrdl-1 (E3 ubiquitin-protein ligase hrd-like protein 1)
- marc-6 (RING-type E3 ubiquitin transferase)
- ift-81 (Intraflagellar transport protein 81 homolog)
- elo-2 (Long chain fatty acid elongase 2)
- lag-1 (Suppressor of hairless protein homolog)
- lrk-1 (Leucine-rich repeat serine/threonine-protein kinase 1)
- syg-1 (Ig-like domain-containing protein;Synaptogenesis protein syg-1)
- haf-4 (ABC-type antigen peptide transporter)
- nekl-3 (Serine/threonine-protein kinase nekl-3)
- fbf-1 (Fem-3 mRNA-binding factor 1)
- wve-1 (WH2 domain-containing protein;Wiskott-Aldrich syndrome protein family member)
- oma-2 (CCCH-type zinc finger protein oma-2)
- ced-10 (Ras-related protein ced-10)
- unc-130 (Forkhead box protein unc-130)
- eat-3 (Dynamin-like GTPase OPA1, mitochondrial)
- rab-7 (Ras-related protein Rab-7a)
- lon-8 (Protein lon-8)
- klc-2 (Kinesin light chain)
